# PAX5 (paired box 5)

Organism: Homo sapiens
Source: ChEA3 tissue library, adipose
Content: genes co-expressed with the factor in samples of this tissue

Co-expressed genes (300):
SKIDA1, PRRG3, CYP1A2, OSBPL6, RND2, MOGAT3, ONECUT2, SRCIN1, RUNX3, RP11-617J18.1, TRIM41, LRRC4C, TMPRSS3, RP5-994D16.11, ADH6, CDH7, LRRC69, CPEB1, SYT5, IL5RA, AMER3, HINFP, ZNF570, PAX1, LIPH,
PPARA, RP11-229P13.2, OCLN, CTSLP2, HEPACAM, AC073055.2, ANKS1B, SYT14, GCNT4, PLCE1, ASB15, EPPK1, SLC17A8, PRLHR, BTBD7P1, RP11-503N18.5, CACNG2, PDZD7, RP11-480O10.2, TNFRSF13C, TOX4, FAM110B, CAMK2B, DNMT3A, APOBEC3D,
EYA1, WDR31, RP11-350G24.2, NPFFR1, CTD-2369P2.10, LLNLF-187D8.1, PCDHA5, EEF1A1P14, CELF4, RIPPLY3, SHOX, CEP41, PITX1, RP11-93O17.2, RP11-334E6.2, MPZL3, KIAA1210, CCNI2, KPNB1, GABBR2, GINS4, RPS2P45, ZNF100, MARVELD3, CNR2,
RP11-473P24.2, SLC3A1, KAT7, USP49, RIC3, ACSL6, ZNF527, NPAS3, SLC15A1, PCNX2, RALYL, HMGN1P14, PXMP4, ATP1B2, KICS2, KSR2, SLITRK5, PAK3, KCNJ2, RAP2C, GDPGP1, LDB3, COMMD4, FAM234B, RP11-628J14.1,
PCDHB9, ERCC4, SPATA17, ZNF578, CNKSR2, NUDT6, RAD52, CHIC2, RPS3AP46, SYT12, GJD2, NCALD, RP4-569D19.5, ARID3A, SRSF6, TBR1, GRM3, RAD51C, ZNF70, ANK3, UBTFL9, BMPR1AP1, HNF1B, AHDC1, MS4A10,
DLX6, PRRT2, CD226, AL513523.1, AL513523.2, PARD6B, PIGX, AC000367.1, AFMID, GPR35, PDGFA, ZDHHC2, ZNF66, PCDHB1, KXD1, EGLN3, ZNF284, COA6, SPATA4, ZNF268, TRIM72, STRIP2, FANK1, SLC35F1, TFAP2C,
KBTBD7, TLR10, TIAL1, H4C15, CPNE5, CDC42SE1, CD47, CNGB1, SLC41A2, RP11-38O23.4, FAM110D, NT5DC3, AIPL1, BMPR1B, YWHAQP5, U2AF1L4, SENP2, ZNF414, GPR85, RP11-43P5.1, AC091493.1, HAUS5, CREG2, CYP4F3, SLC38A11,
MEMO1, PGBD4, ZSWIM1, FGF18, GAD2, TIMM50, SDC3, KCNMB1, SAG, TNFSF13B, AC073065.3, BCDIN3D, SIM2, XKR6, ACVR2A, MYO15A, TBX5, RTEL1P1, PIGR, CHST5, MRPS23, C16orf54, ALG14, RP11-583F2.1, NMD3,
SCN3B, MYOG, SUZ12P1, CA13, SNX27, PIAS2, CTD-2062F14.2, NINL, STX1B, PCSK6, CELF5, P2RX4, RPGRIP1, TRIM59, MYO9A, ZNF280B, CES3, ZNF286B, RBM23, SFI1, SCYL3, SLC14A1, ABHD18, FOXL2NB, CSMD1,
GPR22, FAM76A, KAT8, MED12L, RAB12, KCNJ3, CCDC144CP, CFAP157, SHISA2, MIMS1, GRIN2A, INTS6, ZNF836, CCR4, EFCAB11, SAMD12, RSRC1, METTL2A, PLEKHA3, MIR1915HG, PPIAL4G, KCNMB4, AMMECR1, GBP1P1, ELAVL3,
RP11-217O12.1, PTGIR, PAX6, FBXL17, NTNG1, GPR157, RBM41, ZNF688, MIXL1, DCLRE1C, VRK3, B3GAT2, WNT3, PPM1N, ST7L, TTLL5, TVP23A, CYCSP35, PCDHGA10, ZBTB20, STK31, SLC30A7, METTL9, LRRC37A, ZNF652,
WDR43, SLC26A4, EMX2, BTBD9, MMACHC, CEBPZOS, MMS22L, LANCL3, TEX21P, SLC60A2P1, ZNG1E, SLC25A45, SUSD6, ZNF678, KLLN, WDR36, CENPQ, TBC1D7, PPIL6, GPATCH2, REX1BD, SNRPD1, GAREM1, ZBTB8B, HACE1
